Gene set: mir199b
Organism: Homo sapiens
Source: Harmonizome dataset GeneRIF Biological Term Annotations
Set type: biological term
Association: gene-biological term associations from literature-supported statements describing functions of genes
Measurement: association by literature curation

Genes (10):
- MIR27A (microRNA 27a)
- MIR221 (microRNA 221)
- HIF1A (hypoxia inducible factor 1 subunit alpha)
- MTOR (mechanistic target of rapamycin kinase)
- MIR99A (microRNA 99a)
- MIR100 (microRNA 100)
- DYRK1A (dual specificity tyrosine phosphorylation regulated kinase 1A)
- MIR23A (microRNA 23a)
- MIR223 (microRNA 223)
- MIR199B (microRNA 199b)
